Organism: Mus musculus
Source: miEAA, miRTarBase mature

microRNAs (1):
mmu-miR-181b-5p

microRNA set: Atp5g1
